# PMC6717342-40246 2019 235 MOESM4 ESM.xlsx-Causing Alteration Theo MAF-Variants Causing Protein Alterations MAF

Organism: Homo sapiens
Source: Enrichr library Rummagene transcription factors
Set type: gene sets mined from supplementary tables of open-access papers
Resource: https://rummagene.com/

Genes (14):
UGT1A7 XPC UGT1A10 UGT1A8 CYP2C19 CYP2C18 IFNGR2 SLC22A1 SLC22A4 PTPN22 ERCC5 CYP2C9 ULK3 UGT1A9

Study: PMC6717342
